Cirrhosis
Homo sapiens, DisGeNET, all sources

UMLS: C1623038
Class: Disease or Syndrome

Score 0.3 or more (50):
ALB, FECH, REN, TGFB1, TNF, TLR4, CTNNB1, PTGS2, STAT3, IL1B, SOD2, ADRB2, AGT, HMOX1, MIR21, IL1RN, IL4, PIK3CG, AKT1, ANGPT1, COL1A1, COL3A1, DCN, LGALS3, ADCY5,
ADRA2A, ADRA2C, ATM, CCND2, CHRNA1, COL1A2, CSF3, CYP19A1, GPX4, KLK1, LEPR, NPR1, PDGFB, MAP2K7, SFRP1, TAC1, THBS1, SPHK1, ATP6AP2, SLC27A2, SIRT1, THG1L, PDGFD, MIR133A1, MIR217

Score 0.1 to 0.3 (122):
- AGTR1 (angiotensin II receptor type 1)
- HFE (homeostatic iron regulator)
- ABCB11 (ATP binding cassette subfamily B member 11)
- CAV1 (caveolin 1)
- ABCB4 (ATP binding cassette subfamily B member 4)
- TERT (telomerase reverse transcriptase)
- HAMP (hepcidin antimicrobial peptide)
- FAH (fumarylacetoacetate hydrolase)
- LIPA (lipase A, lysosomal acid type)
- PHKG2 (phosphorylase kinase catalytic subunit gamma 2)
- APOE (apolipoprotein E)
- F5 (coagulation factor V)
- JAK2 (Janus kinase 2)
- KRT8 (keratin 8)
- KRT18 (keratin 18)
- MST1 (macrophage stimulating 1)
- PPARG (peroxisome proliferator activated receptor gamma)
- TERC (telomerase RNA component)
- JAG1 (jagged canonical Notch ligand 1)
- ALDOB (aldolase, fructose-bisphosphate B)
- ATP7B (ATPase copper transporting beta)
- ENG (endoglin)
- GALT (galactose-1-phosphate uridylyltransferase)
- SMAD4 (SMAD family member 4)
- MPV17 (mitochondrial inner membrane protein MPV17)
- ATP8B1 (ATPase phospholipid transporting 8B1)
- TALDO1 (transaldolase 1)
- SLC40A1 (solute carrier family 40 member 1)
- CAVIN1 (caveolae associated protein 1)
- ACVRL1 (activin A receptor like type 1)
- AFP (alpha fetoprotein)
- ASS1 (argininosuccinate synthase 1)
- ATP6AP1 (ATPase H+ transporting accessory protein 1)
- BCS1L (BCS1 ubiquinol-cytochrome c reductase complex chaperone)
- BMP2 (bone morphogenetic protein 2)
- SCARB2 (scavenger receptor class B member 2)
- AP1S1 (adaptor related protein complex 1 subunit sigma 1)
- CRP (C-reactive protein)
- DKC1 (dyskerin pseudouridine synthase 1)
- TYMP (thymidine phosphorylase)
- FBL (fibrillarin rRNA 2'-O-methyltransferase)
- F2 (coagulation factor II, thrombin)
- FOS (Fos proto-oncogene, AP-1 transcription factor subunit)
- GBA1 (glucosylceramidase beta 1)
- GBE1 (1,4-alpha-glucan branching enzyme 1)
- GDF2 (growth differentiation factor 2)
- GPC1 (glypican 1)
- GPR35 (G protein-coupled receptor 35)
- GPT (glutamic--pyruvic transaminase)
- HBB (hemoglobin subunit beta)
- IFNA1 (interferon alpha 1)
- IFNA13 (interferon alpha 13)
- RBPJ (recombination signal binding protein for immunoglobulin kappa J region)
- IL6 (interleukin 6)
- IL12A (interleukin 12A)
- IL12RB1 (interleukin 12 receptor subunit beta 1)
- IRF5 (interferon regulatory factor 5)
- LBR (lamin B receptor)
- LGALS3BP (galectin 3 binding protein)
- MPI (mannose phosphate isomerase)
- NOTCH1 (notch receptor 1)
- PARN (poly(A)-specific ribonuclease)
- PEX1 (peroxisomal biogenesis factor 1)
- PHKA2 (phosphorylase kinase regulatory subunit alpha 2)
- SERPINA1 (serpin family A member 1)
- POLG (DNA polymerase gamma, catalytic subunit)
- POU2AF1 (POU class 2 homeobox associating factor 1)
- CCL4 (C-C motif chemokine ligand 4)
- SFTPC (surfactant protein C)
- SKIC2 (SKI2 subunit of superkiller complex)
- SMPD1 (sphingomyelin phosphodiesterase 1)
- SPIB (Spi-B transcription factor)
- AKR1D1 (aldo-keto reductase family 1 member D1)
- TCF4 (transcription factor 4)
- TFAM (transcription factor A, mitochondrial)
- TFR2 (transferrin receptor 2)
- TP53 (tumor protein p53)
- UROD (uroporphyrinogen decarboxylase)
- VWF (von Willebrand factor)
- ALMS1 (ALMS1 centrosome and basal body associated protein)
- SLC7A7 (solute carrier family 7 member 7)
- CYP7B1 (cytochrome P450 family 7 subfamily B member 1)
- SKIC3 (SKI3 subunit of superkiller complex)
- TNFSF15 (TNF superfamily member 15)
- NR1H4 (nuclear receptor subfamily 1 group H member 4)
- SLC25A13 (solute carrier family 25 member 13)
- AGPAT2 (1-acylglycerol-3-phosphate O-acyltransferase 2)
- RPGRIP1L (RPGRIP1 like)
- TNPO3 (transportin 3)
- AMACR (alpha-methylacyl-CoA racemase)
- COG4 (component of oligomeric golgi complex 4)
- TINF2 (TERF1 interacting nuclear factor 2)
- SLC17A5 (solute carrier family 17 member 5)
- BSCL2 (BSCL2 lipid droplet biogenesis associated, seipin)
- NPHP3 (nephrocystin 3)
- RRM2B (ribonucleotide reductase regulatory TP53 inducible subunit M2B)
- IL21R (interleukin 21 receptor)
- DCDC2 (doublecortin domain containing 2)
- RTEL1 (regulator of telomere elongation helicase 1)
- DLL4 (delta like canonical Notch ligand 4)
- WRAP53 (WD repeat containing antisense to TP53)
- NOP10 (NOP10 ribonucleoprotein)
- SLC30A10 (solute carrier family 30 member 10)
- NHP2 (NHP2 ribonucleoprotein)
- INPP5E (inositol polyphosphate-5-phosphatase E)
- ARHGAP31 (Rho GTPase activating protein 31)
- CC2D2A (coiled-coil and C2 domain containing 2A)
- TRMT5 (tRNA methyltransferase 5)
- DOCK6 (dedicator of cytokinesis 6)
- MMEL1 (membrane metalloendopeptidase like 1)
- USB1 (U6 snRNA biogenesis phosphodiesterase 1)
- CTC1 (CST telomere replication complex component 1)
- HSD3B7 (hydroxy-delta-5-steroid dehydrogenase, 3 beta- and steroid delta-isomerase 7)
- PNPLA3 (patatin like domain 3, 1-acylglycerol-3-phosphate O-acyltransferase)
- ITCH (itchy E3 ubiquitin protein ligase)
- VMA22 (vacuolar ATPase assembly factor VMA22)
- TMEM67 (transmembrane protein 67)
- HJV (hemojuvelin BMP co-receptor)
- IFNL3 (interferon lambda 3)
- EOGT (EGF domain specific O-linked N-acetylglucosamine transferase)
- MUC5B (mucin 5B, oligomeric mucus/gel-forming)
- SFTPA2 (surfactant protein A2)

Score below 0.1, mostly text-mined (747):
IGF1, CDKN2A, CYP2E1, IL10, PAEP, VEGFA, GOLM1, TM6SF2, ALDH2, EGF, GSTP1, HLA-DRB1, MIR122, ACTB, ADH1B, CXCL8, TLR2, SOCS1, RASSF1, RBM45, AVP, GSTM1, HGF, HP, IFNA2,
IGF2, LCN2, MPO, SLC10A1, MBOAT7, GGTLC1, LOC102724197, ADH1C, CHI3L1, COX8A, CST3, CYP2C19, CYP3A4, IFNG, CXCL10, MBL2, DDI2, SLC25A1, THPO, TIMP1, CCL4L2, NOD2, CCL4L1, MIR221, FAS,
BMP7, CASP1, CD14, CLTC, CCN2, CYP1A1, CYP2D6, ACE, DNMT1, DNMT3B, ESR1, FN1, GEM, GHR, GLS, HIF1A, IL18, KIR3DL1, LEP, MDM2, MT-CO2, SLC4A1, TIMP2, TRIO, VIPR1,
PCSK7, ADIPOQ, AKR1A1, MMRN1, FGF21, RETN, HAVCR2, MTCO2P12, LOC110806263, APC, APOB, AQP1, STS, BCHE, BCL2, CLU, CYBB, CYP1A2, CYP2B6, DBP, DLAT, DNMT3A, EDN1, EDNRA, EDNRB,
EGFR, EP300, EXTL3, F3, FGF7, FUT1, GAPDH, GCG, MSTN, GGT1, GLO1, GLUL, UTS2R, GPX1, GRB2, CXCL1, GTF2H1, PRMT1, HTR2A, TNC, IFI27, IGFBP1, IL2, IL17A, IRF3,
KRT19, LUM, MET, MMP1, MMP9, MMP13, NAGLU, NFE2L2, NGF, NOS3, SLC11A2, OSM, PCNA, PECAM1, SERPINF1, PIK3CA, PIK3CB, PIK3CD, PSMD9, PTH, RAC1, SCN7A, CCL2, CCL5, CXCL11,
SHBG, SMN1, SMN2, SOX9, SPINK1, SPINT1, SPP1, TFPI, TGFA, THBD, VDR, VTN, CXCR4, AXIN1, CAVIN2, BECN1, SQSTM1, DCLK1, XPR1, PPIG, RAPGEF5, KLF2, ZNRD2, KHDRBS1, DCTN6,
LYVE1, UTS2, NUP62, NAAA, PYCARD, TMED7, DCTN4, NBAS, MUC16, AZIN2, MTFMT, DDX53, BMPER, COPD, BTBD8, GADL1, HSD17B13, ARSH, TICAM2, SMIM1, MIR145, MIR146A, MIR155, MIR17, MIR182,
MIR203A, MIR222, MIR223, MIR224, MIR27A, MIR34A, HYCC1, GGTLC5P, GGTLC3, POTEF, GGT2P, GGTLC4P, TMED7-TICAM2, H3P23, H3P10, AADAC, ABO, ACHE, ACYP2, ADRB3, AGA, ABCD1, ALOX5, ALPP, ANGPT2,
ANXA2, ANXA5, AOX1, APEX1, BIRC5, APOA1, AQP2, ARRB2, SERPINC1, ATD, ATHS, AVPR2, BAGE, BCL3, OPN1SW, BDNF, CFB, PRDM1, BLVRA, BPI, BSG, SERPING1, VPS51, CA9, DDR1,
CALR, CASP3, CASR, CAT, RUNX3, CD44, CD63, CD68, CDK1, CDH1, CDH11, CDH13, CDK5, CDKN1A, CDKN2B, CDKN2C, CEACAM5, CEBPA, CEACAM8, CISH, CKS1B, CKS2, CMD1B, ABCC2, CNR2,
COMP, KLF6, CP, CPB1, CPE, CRH, CSF1, CSN3, CSTB, CYP2A6, CYP3A7, CYP17A1, CYP27B1, DGKB, DCC, DDX5, DECR1, DGUOK, NQO1, DMBT1, DMRT1, DPP4, SLC26A3, E2F1, EIF2S1,
EIF2S3, ELAVL2, ENO1, EPHB2, ERBB2, ETV3, F8, FABP4, FAP, FBN2, FCGR3A, FCGR3B, FCN1, FCN2, FDX1, FGFR2, FHIT, FHL2, FLT1, FMOD, FOLH1, MTOR, NR5A2, GAST, GABPA,
GCDH, GCK, GFER, GH1, GIP, GPC3, GLB1, GLI1, GLI2, GLP1R, GNB3, GNRH1, GRIN2A, GRIN2B, PDIA3, GSTA1, GSTT1, HABP2, HDAC1, HEXB, HGFAC, HIC1, UBE2K, HK3, HLA-A,
HLA-C, HLA-DMA, HLA-DPB1, HLA-DQA1, HMBS, HMGCS2, HNF4A, HPX, HSF4, HSPA5, HSPG2, NDST1, HTR7, IGF1R, IGF2R, IGFBP3, JCHAIN, IL1R1, IL2RA, IDO1, INSRR, IRF1, IRS1, ISG20, ITGA2B,
ITGAM, ITGB1, ITPA, KCNJ5, KDR, KIR2DS4, KNG1, LAG3, LDLR, LIG4, LOXL1, LTA, CYP4F3, EPCAM, MARCKS, MAS1, MAT1A, MAT2A, MCAM, MCC, MCM2, MEF2A, MGMT, MIF, CXCL9,
ATXN3, MLN, NR3C2, MMP2, MMP3, MMP7, MMP8, MMP14, MSMB, MSX2, MTHFR, MTTP, MYC, NGFR, GNE, NOS1, NOTCH3, NOTCH4, CCN3, NPPB, NT5E, OATP1, TNFRSF11B, OPRD1, OTC,
SERPINE1, PDGFRA, PGF, ABCB1, PHB1, PHEX, PIGR, PLA2G1B, PLA2G2A, PLA2G4A, PLAU, PLG, PON1, MAPK1, PROC, PROS1, PROX1, KLK10, PSMD10, PTGDS, RARB, RASGRF2, RB1, RBP1, RBP4,
RNH1, RRM2, S100A9, SAA1, SAA2, TSPAN31, SERPINB3, CXCL5, CXCL12, SELP, SELENOP, SRSF3, ST6GAL1, SLC2A4, SLC11A1, SLPI, SMARCA1, SMARCA2, SMARCA4, SIGLEC1, SNCA, SPTBN1, SRC, SST, ST14,
STAT1, SYK, ADAM17, TAFAZZIN, HNF1A, CRIPTO, CRIPTO3, TEK, TF, TGFBI, THBS4, TLR3, TM7SF2, TNFAIP3, TNFRSF1A, TP73, TPMT, TPO, HSP90B1, TRAF6, TRH, TSC1, TSC2, UMOD, VEGFC,
VIM, VIP, TRPV1, XRCC1, YWHAZ, ZKSCAN1, ZNF148, ST8SIA4, PLA2G6, NR0B2, SMARCA5, DGKE, AOC3, GPAA1, TNFSF10, IQGAP1, NRP2, NRP1, PROM1, DLEU2, NR1I2, EIF2S2, CCNA1, HSPB3, SOCS3,
ARHGEF1, AURKB, CYTH2, LHX2, KL, GSTO1, AIM2, GGPS1, GDF15, CIRSR, MACROH2A1, RNF7, KLK4, DEPDC5, HEPH, MFN2, FGF19, NR1D2, ABCB6, ENAM, SPRY1, SPRY2, DENND4A, CDK2AP2, ZNF267,
PIAS3, GPNMB, MERTK, FST, VAT1, NPC2, IGF2BP2, TNFSF13B, OGA, PPP1R13L, CCL27, SUB1, COPS5, SLC27A5, ADRM1, ADAMTS13, RPP14, WIF1, AKAP13, VASH1, MLXIP, KLRK1, SIRT2, NCOA6, TBC1D9,
SULF1, NUP210, SIRT3, CABIN1, DDAH1, SMUG1, GCA, WWTR1, SH2B1, CHMP2B, ATRNL1, CNTNAP2, PTPN22, USP21, NOX1, FOXP1, DKK3, GNMT, PDLIM3, HPGDS, LAMTOR2, MYLIP, RMC1, SOCS7, NOX4,
IL22, FOXP3, SOST, DERL2, GMNN, JPT1, GP6, MARCHF2, TLR7, THEM6, PLA1A, TRPV2, EVL, AZIN1, SF3B6, DNAJB11, CD244, TLR9, NANS, UGT1A7, ATG16L1, PIWIL2, NAT10, STEAP3, NUDT15,
HES6, TRMU, TENM3, PAG1, CHPT1, SLC12A9, AKR1B10, TWSG1, PDSS2, WDR35, KLHL1, ZNF410, SCAF1, GER, SH2D4A, GOLPH3, HHIP, SMURF2, GATM, ADIPOR2, EHMT1, CYBRD1, DHDDS, DENND2D, ASRGL1,
CPEB4, COL18A1, ARHGAP24, BCL2L12, IMMP2L, TMPRSS13, MINDY4, TRIM63, GPT2, FOXD2-AS1, LMLN, UNC5A, BOC, CAVIN3, NLRP3, NOSTRIN, CTHRC1, CLNK, GRDX, SPPL3, RXFP2, OSCP1, SLCO6A1, VPS37A, CKS1BP7,
OR2AG1, TMC4, RNF187, PLB1, FOLH1B, MARCHF8, HSPA12A, ASPM, ADGRF1, CTBP1-AS, ABCB5, NANOS1, NANOS3, MACC1, GSTK1, ZNF699, ENHO, SERPINA13P, GUCY2EP, MIRLET7C, MIR106B, MIR125A, MIR130B, MIR139, MIR141,
MIR148A, MIR150, MIR18A, MIR195, MIR196A1, MIR196A2, MIR199B, MIR20A, MIR210, MIR214, MIR215, MIR219A1, MIR22, MIR23B, MIR24-1, MIR29C, MIR30A, MIR96, MIR17HG, MIR331, MIR338, MIR499A, SFTPA1, MIR545, MSMP,
HULC, CCR2, MIR454, RNA28SN5, HOTAIR, ZGLP1, MIR873, MIR943, MIR885, SYCE1L, FTX, HOTTIP, MIR3677, SNHG18, LINC01672, GAS5-AS1, MINCR, KLRC4-KLRK1, ERVW-4, LINC-ROR, IFNL4, H3P8
